microRNA set: developmental cell growth
Species: Homo sapiens
Database: miEAA, miRPathDB GO Biological process mature

microRNAs (21):
- hsa-miR-21-5p
- hsa-miR-663a
- hsa-miR-22-3p
- hsa-miR-125a-5p
- hsa-miR-199a-5p
- hsa-miR-1-3p
- hsa-miR-196b-5p
- hsa-miR-222-3p
- hsa-miR-224-5p
- hsa-miR-34c-5p
- hsa-miR-101-3p
- hsa-miR-148b-3p
- hsa-miR-34a-5p
- hsa-miR-744-5p
- hsa-miR-708-5p
- hsa-miR-6132
- hsa-miR-199a-3p
- hsa-miR-6836-5p
- hsa-miR-9-5p
- hsa-miR-206
- hsa-miR-126-3p
